Organism: Homo sapiens
Source: miEAA, miRPathDB GO Biological process mature

microRNAs (21):
hsa-miR-126-3p, hsa-miR-130a-3p, hsa-miR-135a-5p, hsa-miR-143-3p, hsa-miR-144-3p, hsa-miR-152-3p, hsa-miR-184, hsa-miR-199a-3p, hsa-miR-199a-5p, hsa-miR-19a-3p, hsa-miR-203a-3p, hsa-miR-205-5p, hsa-miR-206, hsa-miR-22-3p, hsa-miR-27a-5p, hsa-miR-29b-3p, hsa-miR-33a-5p, hsa-miR-34a-5p, hsa-miR-422a, hsa-miR-582-5p, hsa-miR-6872-5p

microRNA set: positive regulation of lipid metabolic process
